Wnt signaling
Homo sapiens, PTMsigDB

Category: WikiPathways pathway sites

Proteins with sites that go down (3):
- TCF7L2 (transcription factor 7 like 2): T212 down; T201 down
- LEF1 (lymphoid enhancer binding factor 1): S166 down; T155 down
- CTNNB1 (catenin beta 1): S29 down; T41 down
